Organism: Rattus norvegicus
Source: Gene Ontology annotations
Aspect: biological process
Evidence codes: ISO sequence orthology; ISS sequence or structural similarity

Genes annotated directly (2):
- Grem1 (gremlin 1, DAN family BMP antagonist): involved in, ISO
- Phf7 (PHD finger protein 7): involved in, ISS; ISO

GO term: negative regulation of osteoclast proliferation
Any process that decreases the rate, frequency, or extent of the multiplication or reproduction of osteoclasts, resulting in the expansion of an osteoclast cell population.
Identifier: GO:0090291
Parent terms: is a negative regulation of leukocyte proliferation; is a regulation of osteoclast proliferation
Regulates: negatively regulates osteoclast proliferation
